Gene set: TG(20:2n6/20:4(8Z,11Z,14Z,17Z)/o-18:0)
Species: Homo sapiens
Database: Harmonizome dataset HMDB Metabolites of Enzymes
Link: http://www.hmdb.ca/metabolites/HMDB53601
Set type: metabolite
Association: protein-metabolite associations by manual literature curation
Measurement: association by literature curation

Genes (34):
- APOA5 (apolipoprotein A5)
- P4HB (prolyl 4-hydroxylase subunit beta)
- CEL (carboxyl ester lipase)
- APOB (apolipoprotein B)
- LIPC (lipase C, hepatic type)
- CETP (cholesteryl ester transfer protein)
- PNLIP (pancreatic lipase)
- APOA1 (apolipoprotein A1)
- PNPLA4 (patatin like domain 4, phospholipase and triacylglycerol lipase)
- CPT2 (carnitine palmitoyltransferase 2)
- MOGAT2 (monoacylglycerol O-acyltransferase 2)
- LIPA (lipase A, lysosomal acid type)
- CPT1A (carnitine palmitoyltransferase 1A)
- PLB1 (phospholipase B1)
- PNPLA3 (patatin like domain 3, 1-acylglycerol-3-phosphate O-acyltransferase)
- DGAT2 (diacylglycerol O-acyltransferase 2)
- DGAT1 (diacylglycerol O-acyltransferase 1)
- LIPF (lipase F, gastric type)
- LIPE (lipase E, hormone sensitive type)
- CPT1B (carnitine palmitoyltransferase 1B)
- LIPG (lipase G, endothelial type)
- MOGAT1 (monoacylglycerol O-acyltransferase 1)
- MGLL (monoglyceride lipase)
- CES1 (carboxylesterase 1)
- CD36 (CD36 molecule (CD36 blood group))
- SLC27A1 (solute carrier family 27 member 1)
- MTTP (microsomal triglyceride transfer protein)
- LPL (lipoprotein lipase)
- PNLIPRP1 (pancreatic lipase related protein 1)
- APOC3 (apolipoprotein C3)
- APOA4 (apolipoprotein A4)
- PNLIPRP2 (pancreatic lipase related protein 2 (gene/pseudogene))
- APOE (apolipoprotein E)
- MOGAT3 (monoacylglycerol O-acyltransferase 3)
